Organism: Rattus norvegicus
Source: Gene Ontology annotations
Aspect: biological process
Evidence codes: IEA electronic annotation; ISO sequence orthology; ISS sequence or structural similarity

Genes annotated directly (5):
- Foxe3 (forkhead box E3): involved in, IEA; ISO; ISS PMID:17064680
- Tsku (tsukushi, small leucine rich proteoglycan): acts upstream of or within, ISS; ISO
- Vhl (von Hippel-Lindau tumor suppressor): acts upstream of or within, ISO
- Jag1 (jagged canonical Notch ligand 1): acts upstream of or within, ISO
- Notch2 (notch receptor 2): acts upstream of or within, ISO

GO term: ciliary body morphogenesis
The process in which the ciliary body generated and organized. The ciliary body is the circumferential tissue inside the eye composed of the ciliary muscle and ciliary processes.
Identifier: GO:0061073
Parent terms: is a anatomical structure morphogenesis; part of camera-type eye morphogenesis
